Organism: Homo sapiens
Source: Harmonizome dataset Pathway Commons Protein-Protein Interactions
Set type: interacting protein
Association: protein-protein associations from low-throughput or high-throughput protein-protein interaction data
Measurement: association by data aggregation

Genes (421):
ADRM1, CCT2, MYBBP1A, COPB1, VDAC1, CHTF18, YWHAQ, IMPDH2, PSMD3, SLC7A5, KRT8, HNRNPH1, NDUFS3, KPNA2, RPL6, SMC2, KPNB1, STAT3, OSGEP, HSPH1, PSMC6, HADHB, CCDC85C, PPP6R3, MRPS22,
MICOS13, SLC25A12, CHD4, DDX3X, USP7, PCBP1, ELOC, ATP5F1A, PSMC1, RHBDD2, AKAP8, HSPB1, CASP4, TIMM23, DDX6, COPA, FARSA, CCT3, P4HA1, PPP2R5E, MGME1, NUP205, PSMC4, EIF4ENIF1, SLC39A7,
EIF3H, CCT5, PSMC5, RANBP2, HADHA, SLC25A11, PSMA2, LMNA, GANAB, SLC25A22, MLF2, LRPPRC, PPP2R5C, PSMC3, TOMM70, TOP2A, TUBB4B, RPP30, COPG2, TUBB4A, HAX1, DNAJA4, LONP1, TOMM22, SUCLG1,
ELP1, IRS4, MSH2, BCR, EIF3E, KPNA4, CEPT1, RFC3, RPLP0, RUVBL2, TUBGCP2, FKBP8, TIMM13, TUBA1A, RNH1, CDC42EP1, MOGS, DNAJA3, HASPIN, LETM1, SLIT2, PSMC2, SLC25A21, FOXK1, CCT6A,
H2BC13, MAPKAP1, PSMA1, DNAJB1, NUP93, FOXK2, STT3A, SLC25A10, ASS1, POLE, NONO, USP6, RPS27, BSG, TRIM28, MTA2, HEATR1, RPL5, MYO5C, CLPX, PI4KA, PSMA7, FAF2, MRPL39, SLC16A1,
SLC25A13, MRPS34, EPB41, TIMMDC1, ACTL6A, RPL23, POLR2A, DDX52, MYO9A, CSE1L, NOP56, RPL3, ALG1, HNRNPM, FAR1, TARS2, EIF4A1, MYC, BAG2, OAT, PSMD4, SHOC2, TRIP13, SDF2L1, SLC25A1,
SRPRB, UBXN1, MTHFD2, TTC27, HSPD1, MSH6, ERP44, TUBB3, CDK1, C1QBP, SNRNP200, PSMA4, LRRC47, RAB1B, IPO7, UBE2S, UBR2, ETFA, HDAC2, EP400, SEC61A1, SARS1, GTF3C5, EIF3B, MTA1,
PTGES2, RPL7, PSMD2, SLC2A1, STAT1, NDUFA8, TSC22D1, CCT4, KRT19, LZTR1, EMD, POLR2B, RAB7A, PPP1CA, IDH3A, POLDIP2, STIP1, S100A11, HUWE1, TECR, HSPBP1, TUBG1, CLN6, HELLS, KRT18,
THOC2, CYB5R3, SF3B3, NUCLEOLIN, RPL24, HSPA4L, RCN2, PRPF8, RPN1, PHB2, AP1G1, RPLP1, ARHGEF2, HNRNPF, SLC25A3, XRCC6, RPN2, GCDH, IQGAP2, TMED10, UBE3C, MAGED2, PSMB5, TIMM50, RPL31,
TUBB6, U2SURP, GTF3C2, DNAJA2, SPTLC1, MCM7, PELO, SLC25A6, RFC2, PSMA3, XRCC5, WDR77, ZNF281, IRAK1, TUBB2B, PTPN14, HNRNPK, FBXW7, RPL29, TOP1, ARL1, SDF4, SLC25A33, HSD17B12, LYPLAL1,
SSR3, ALDH18A1, AKAP8L, FANCD2, PLK1, IQGAP3, NEK9, RUVBL1, PGRMC1, RARS1, ATXN10, CFL1, OSBPL8, RPL21, SEC61B, EPRS1, ATP2A2, SLC25A19, DIMT1, RPS7, COXFA4, TMEM33, ARF4, PLOD3, MAGED1,
ATP5MF, PSMB1, DNAJB6, PSME4, SQOR, IPO4, SQSTM1, SMC4, CCT8, SLC3A2, TCP1, PPT1, WDR6, ESYT2, STAT2, EEF1G, MAT2A, GCN1, ATP5PO, TP53, TMPO, MBD3, MSH3, RPL18, HDAC1,
EIF3I, DHX15, DYNC1H1, NDUFA5, DNAJB11, IPO13, NDUFS2, PCBP2, CAD, TUBA1B, SMC1A, PPP6C, DPM1, DDOST, RBBP7, ABCB7, STUB1, TRAFD1, TRRAP, PSMB3, NDUFS1, ERCC3, EFTUD2, SCO2, CDIPT,
XPOT, ZNF121, GTF2I, GTF3C4, TUBA1C, PPP2CA, MAIP1, MAD2L1, DNAJA1, YWHAB, SLC1A5, ECPAS, CCN1, GTF3C3, HACL2, IGF2BP2, DDX20, YWHAE, LAGE3, SEC22B, IMMT, SLC25A4, HACD3, FBXW8, IGF2BP1,
IDH3B, RFC5, MYO9B, HNRNPA0, SNRPF, ABCD3, AASS, MAX, PHB1, PSMB4, ACOT8, GTF3C6, COPG1, RAF1, DDB1, XPO5, GATAD2A, UBC, IDH3G, VPS35, NUP153, PRPF6, SSR4, HSPA4, TUBA4A,
IFIH1, ERGIC1, HYOU1, FBL, RPL13, CANX, TRMT1L, ASPH, PRKDC, ALDH1B1, RNGTT, PSMA5, PAK5, VIM, XRN1, TRAP1, FANCI, SNRPB, XPO1, IPO9, SMARCC1, USP32, MARS1, ATP5F1C, DARS1,
IARS1, ATP5MK, GTF3C1, AURKB, SSR1, SMC3, SDHA, SMARCA5, MMS19, VCP, GLUD1, KDELR2, SKP1, ATP1A1, CLPP, POLD1, DDX1, LARS1, AGK, NUP133, POLR2H

Gene set: HIGD1A
HIG1 hypoxia inducible domain family, member 1A.  (NCBI Entrez Gene Database, 25994)
Link: http://www.ncbi.nlm.nih.gov/gene/25994
